# N-acetylglucosamine kinase activity

Organism: Saccharomyces cerevisiae S288C
Source: Gene Ontology annotations
Aspect: molecular function
Evidence codes: IDA direct assay; IEA electronic annotation; IMP mutant phenotype

Catalysis of the reaction: N-acetyl-D-glucosamine + ATP = N-acetyl-D-glucosamine 6-phosphate + ADP + H+.

Genes annotated directly (1):
- NGK1 (hexokinase): enables, IDA PMID:36216916; IMP PMID:36216916; IEA

Identifier: GO:0045127
Parent terms: is a carbohydrate kinase activity
